Set: positive regulation of autophagy
Species: Homo sapiens
Database: Harmonizome dataset GO Biological Process Annotations 2025
Description: Any process that activates, maintains or increases the rate of autophagy. Autophagy is the process in which cells digest parts of their own cytoplasm. (Gene Ontology, GO_0010508)
Link: http://amigo.geneontology.org/amigo/term/GO:0010508
Set type: biological process
Association: gene-biological process associations from curated gene annotations
Measurement: association by literature curation

Genes (100):
- AMBRA1 (autophagy and beclin 1 regulator 1)
- ATF6 (activating transcription factor 6)
- ATG101 (autophagy related 101)
- ATG13 (autophagy related 13)
- ATG2A (autophagy related 2A)
- BAD (BCL2 associated agonist of cell death)
- BECN1 (beclin 1)
- BNIP3 (BCL2 interacting protein 3)
- BNIP3L (BCL2 interacting protein 3 like)
- C9orf72 (C9orf72-SMCR8 complex subunit)
- CAMKK2 (calcium/calmodulin dependent protein kinase kinase 2)
- CCNY (cyclin Y)
- CDK16 (cyclin dependent kinase 16)
- DAPK1 (death associated protein kinase 1)
- DCN (decorin)
- DEPDC5 (DEP domain containing 5, GATOR1 subcomplex subunit)
- DEPTOR (DEP domain containing MTOR interacting protein)
- DHRSX (dehydrogenase/reductase X-linked)
- ENDOG (endonuclease G)
- FBXO7 (F-box protein 7)
- FLCN (folliculin)
- FOXO1 (forkhead box O1)
- FOXO3 (forkhead box O3)
- GNAI3 (G protein subunit alpha i3)
- GPSM1 (G protein signaling modulator 1)
- GSK3A (glycogen synthase kinase 3 alpha)
- GSK3B (glycogen synthase kinase 3 beta)
- HMGB1 (high mobility group box 1)
- IFNB1 (interferon beta 1)
- IFNG (interferon gamma)
- IKBKG (inhibitor of nuclear factor kappa B kinase regulatory subunit gamma)
- IL4 (interleukin 4)
- IRGM (immunity related GTPase M)
- IRGQ (immunity related GTPase Q)
- KAT5 (lysine acetyltransferase 5)
- KDR (kinase insert domain receptor)
- LACRT (lacritin)
- LARP1 (La ribonucleoprotein 1, translational regulator)
- LRRK2 (leucine rich repeat kinase 2)
- MAP3K7 (mitogen-activated protein kinase kinase kinase 7)
- MEFV (MEFV innate immunity regulator, pyrin)
- MID2 (midline 2)
- MTDH (metadherin)
- NHLRC1 (NHL repeat containing E3 ubiquitin protein ligase 1)
- NPRL2 (NPR2 like, GATOR1 complex subunit)
- NPRL3 (NPR3 like, GATOR1 complex subunit)
- OPTN (optineurin)
- ORMDL3 (ORMDL sphingolipid biosynthesis regulator 3)
- PAFAH1B2 (platelet activating factor acetylhydrolase 1b catalytic subunit 2)
- PARK7 (Parkinsonism associated deglycase)
- PIK3C2A (phosphatidylinositol-4-phosphate 3-kinase catalytic subunit type 2 alpha)
- PIK3CB (phosphatidylinositol-4,5-bisphosphate 3-kinase catalytic subunit beta)
- PIM2 (Pim-2 proto-oncogene, serine/threonine kinase)
- PINK1 (PTEN induced kinase 1)
- PLEKHF1 (pleckstrin homology and FYVE domain containing 1)
- PLK2 (polo like kinase 2)
- PLK3 (polo like kinase 3)
- PRKAA1 (protein kinase AMP-activated catalytic subunit alpha 1)
- PRKAA2 (protein kinase AMP-activated catalytic subunit alpha 2)
- PRKD1 (protein kinase D1)
- RB1CC1 (RB1 inducible coiled-coil 1)
- RNF152 (ring finger protein 152)
- ROCK1 (Rho associated coiled-coil containing protein kinase 1)
- RUFY4 (RUN and FYVE domain containing 4)
- SCOC (short coiled-coil protein)
- SESN1 (sestrin 1)
- SESN2 (sestrin 2)
- SESN3 (sestrin 3)
- SETD2 (SET domain containing 2, histone lysine methyltransferase)
- SH3BP4 (SH3 domain binding protein 4)
- SH3GLB1 (SH3 domain containing GRB2 like, endophilin B1)
- SIRT1 (sirtuin 1)
- SLC35D3 (solute carrier family 35 member D3)
- SQSTM1 (sequestosome 1)
- STING1 (stimulator of interferon response cGAMP interactor 1)
- STK11 (serine/threonine kinase 11)
- SUPT5H (SPT5 homolog, DSIF elongation factor subunit)
- SVIP (small VCP interacting protein)
- TBK1 (TANK binding kinase 1)
- TFEB (transcription factor EB)
- TICAM1 (TIR domain containing adaptor molecule 1)
- TMEM59 (transmembrane protein 59)
- TP53INP1 (tumor protein p53 inducible nuclear protein 1)
- TPCN1 (two pore segment channel 1)
- TRIM13 (tripartite motif containing 13)
- TRIM21 (tripartite motif containing 21)
- TRIM22 (tripartite motif containing 22)
- TRIM23 (tripartite motif containing 23)
- TRIM32 (tripartite motif containing 32)
- TRIM65 (tripartite motif containing 65)
- TRIM8 (tripartite motif containing 8)
- TSC2 (TSC complex subunit 2)
- UBR4 (ubiquitin protein ligase E3 component n-recognin 4)
- UFL1 (UFM1 specific ligase 1)
- ULK1 (unc-51 like autophagy activating kinase 1)
- USP20 (ubiquitin specific peptidase 20)
- WAC (WW domain containing adaptor with coiled-coil)
- WDR24 (WD repeat domain 24)
- XBP1 (X-box binding protein 1)
- ZC3H12A (zinc finger CCCH-type containing 12A)
